Organism: Rattus norvegicus
Source: Alliance of Genome Resources disease annotations
Evidence codes: IEA electronic annotation

Associated genes (1):
- Scn2a (sodium voltage-gated channel alpha subunit 2): implicated via orthology, IEA based on SCN2A (Hsa)

Disease: developmental and epileptic encephalopathy 11
A developmental and epileptic encephalopathy characterized by infantile onset of refractory seizures, delayed neurologic development, and persistent neurologic abnormalities that has material basis in heterozygous mutation in the SCN2A gene on chromosome 2q24.
Identifier: DOID:0080421
Synonyms: DEE11; early infantile epileptic encephalopathy 11; EIEE11; SCN2A-RELATED GENERALIZED EPILEPSY WITH FEBRILE SEIZURES PLUS
Parent terms: is a early infantile epileptic encephalopathy; is a autosomal dominant disease; is a developmental and epileptic encephalopathy
